Organism: Sus scrofa
Source: miEAA, miRBase Seed family mature

microRNAs (2):
- ssc-miR-29b
- ssc-miR-29c

microRNA set: AGCACCA
